# glycogen storage disease IXD

Organism: Danio rerio
Source: Alliance of Genome Resources disease annotations
Evidence codes: IEA electronic annotation

A glycogen storage disease IX that is characterized by X-linked inheritance of variable exercise-induced muscle weakness or stiffness that has material basis in mutation in the PHKA1 gene on chromosome Xq13.

Associated genes (2):
- phka1b (phosphorylase kinase, alpha 1b (muscle)): implicated via orthology, IEA based on PHKA1 (Hsa), Phka1 (Mmu)
- phka1a (phosphorylase kinase, alpha 1a (muscle)): implicated via orthology, IEA based on PHKA1 (Hsa), Phka1 (Mmu)

Identifier: DOID:0111040
Synonyms: glycogenosis due to muscle phosphorylase kinase deficiency; glycogenosis type 9D; glycogenosis type 9E; glycogenosis type IXd; glycogenosis type IXe; glycogen storage disease due to muscle phosphorylase kinase deficiency
Parent terms: is a glycogen storage disease IX; is a X-linked recessive disease
